# R8 cell differentiation (GO:0045465)

Organism: Drosophila melanogaster
Source: FlyEnrichr library GO Biological Process 2018
Set type: genes annotated to a Gene Ontology biological process

Genes (15):
ato, CadN, CadN2, Delta, emc, hry, msk, N, Nct, ro, salm, sca, sens, seq, Vps4
